Organism: Caenorhabditis elegans
Source: Alliance of Genome Resources disease annotations
Evidence codes: IEA electronic annotation

Associated genes (1):
- apl-1 (Amyloid-beta-like protein): implicated via orthology, IEA based on APP (Hsa)

Disease: APP-related cerebral amyloid angiopathy
A cerebral amyloid angiopathy that has material basis in an autosomal dominant mutation of APP on chromosome 21q21.3.
Identifier: DOID:0070028
Synonyms: Cerebral Amyloid Angiopathy, App-Related; Cerebral Hemorrhage with Amyloidosis, Hereditary, Dutch Type; cerebroarterial amyloidosis, APP-related; HCHWAD; hereditary amyloidosis with cerebral hemorrhage, Dutch variant
Parent terms: is a autosomal dominant disease; is a Cerebral Hemorrhage; is a Familial Amyloidosis; is a cerebral amyloid angiopathy
